PLEKHA3 (Homo sapiens): relations recorded in curated interaction databases

PLEKHA3 interacts with ACTL6B (BioGRID) [PMID 33961781]; CSDE1 (IntAct/BioGRID) [PMID 26496610]; DOK3 (IntAct/BioGRID) [PMID 32296183]; ECPAS (BioGRID) [PMID 35271311]; ELOVL5 (BioGRID) [PMID 34079125]; ERRFI1 (BioGRID) [PMID 20351267]; HAL (IntAct/BioGRID) [PMID 28514442, 33961781]; ITGB7 (BioGRID) [PMID 33961781]; MORF4L1 (IntAct/BioGRID) [PMID 32296183]; MRPL45 (IntAct/BioGRID) [PMID 32296183]; MYO15B (BioGRID) [PMID 32296183]; OBSL1 (BioGRID) [PMID 31343991]; OSBP (BioGRID) [PMID 33961781, 35271311]; PDLIM1 (BioGRID) [PMID 25634989]; PLEKHA8 (BioGRID) [PMID 33961781]; RNMT (IntAct/BioGRID) [PMID 32296183]; SEC23B (BioGRID) [PMID 33961781]; SEC24B (BioGRID) [PMID 33961781]; SEC24D (BioGRID) [PMID 33961781]; SH2B2 (IntAct/BioGRID) [PMID 32296183]; TCL1B (IntAct/BioGRID) [PMID 32296183]; VAPA (BioGRID) [PMID 35271311]; YWHAE (BioGRID) [PMID 33961781]; YWHAG (IntAct/BioGRID) [PMID 28514442, 33961781, 36931259]; YWHAH (IntAct/BioGRID) [PMID 28514442, 33961781, 36931259].
PLEKHA3 interacts with YWHAQ (IntAct/BioGRID) [PMID 36931259]; YWHAZ (BioGRID) [PMID 33961781, 35271311].